heroin dependence
Homo sapiens, DISEASES (Jensen lab), experiments channel; confidence from 1 to 5

An opiate dependence that involves the continued use of heroin despite problems related to use of the substance.

Identifier: DOID:9976
Synonyms: heroin abuse; heroin addiction
Parent terms: is a opiate dependence

Genes annotated directly (4):
- CTNNA2 (catenin alpha 2): confidence 1, TIGA
- ANKS1B (ankyrin repeat and sterile alpha motif domain containing 1B): confidence 1, TIGA
- GARIN6 (golgi associated RAB2 interactor family member 6): confidence 1, TIGA
- AGBL4 (AGBL carboxypeptidase 4): confidence 2, TIGA
